SLC35F2 (Homo sapiens): relations recorded in curated interaction databases

SLC35F2 interacts with APEX1 (BioGRID) [PMID 28986522]; ASPH (BioGRID) [PMID 33961781]; ATP5F1C (BioGRID) [PMID 33961781]; ATP5PF (BioGRID) [PMID 33961781]; ATP6V0A1 (BioGRID) [PMID 35271311]; B3GAT1 (BioGRID) [PMID 34079125]; BRI3BP (BioGRID) [PMID 33961781]; BSCL2 (BioGRID) [PMID 33961781]; C3AR1 (IntAct/BioGRID) [PMID 28514442, 33961781]; C5AR1 (BioGRID) [PMID 33961781]; CACNG6 (BioGRID) [PMID 33961781]; CDSN (BioGRID) [PMID 33961781]; CMTM5 (BioGRID) [PMID 33961781]; CMTM6 (BioGRID) [PMID 33961781]; CTBP1 (BioGRID) [PMID 35271311]; CTBP2 (BioGRID) [PMID 35271311]; DSC2 (BioGRID) [PMID 33961781]; ECM1 (BioGRID) [PMID 33961781]; ELAVL1 (BioGRID) [PMID 19322201]; FLG (BioGRID) [PMID 33961781]; FPR2 (IntAct/BioGRID) [PMID 28514442, 33961781]; GPR182 (BioGRID) [PMID 33961781]; HDAC2 (BioGRID) [PMID 35271311]; HNRNPL (BioGRID) [PMID 28611215]; HRAS (BioGRID) [PMID 30639242].
SLC35F2 interacts with HTR2C (IntAct/BioGRID) [PMID 28514442, 33961781]; IFITM3 (BioGRID) [PMID 33961781]; IVL (BioGRID) [PMID 33961781]; JUP (BioGRID) [PMID 33961781]; KDSR (BioGRID) [PMID 33961781]; KLRC2 (BioGRID) [PMID 33961781]; LAMP2 (BioGRID) [PMID 34079125]; LAMP3 (BioGRID) [PMID 34079125]; LPAR1 (IntAct/BioGRID) [PMID 28514442]; NCCRP1 (BioGRID) [PMID 33961781]; OPRL1 (BioGRID) [PMID 33961781]; PCDH9 (BioGRID) [PMID 33961781]; PILRB (BioGRID) [PMID 33961781]; PLBD1 (BioGRID) [PMID 33961781]; POF1B (BioGRID) [PMID 33961781]; POMK (IntAct/BioGRID) [PMID 26186194, 28514442, 33961781]; RAB11A (BioGRID) [PMID 34079125, 35271311]; RAB11B (BioGRID) [PMID 35271311]; REEP5 (BioGRID) [PMID 33961781]; REEP6 (BioGRID) [PMID 33961781]; RER1 (BioGRID) [PMID 33961781]; RETREG3 (IntAct/BioGRID) [PMID 26186194, 28514442, 33961781]; RNASE7 (BioGRID) [PMID 33961781]; RTP2 (BioGRID) [PMID 33961781]; SIGMAR1 (BioGRID) [PMID 33961781].
SLC35F2 interacts with SLC22A4 (BioGRID) [PMID 33961781]; SNX1 (IntAct/BioGRID) [PMID 28514442, 33961781]; SPPL2B (IntAct/BioGRID) [PMID 28514442]; STX7 (BioGRID) [PMID 35271311]; STXBP3 (BioGRID) [PMID 33961781]; SURF4 (BioGRID) [PMID 33961781]; TEX264 (BioGRID) [PMID 33961781]; TFRC (BioGRID) [PMID 35271311]; TM9SF3 (BioGRID) [PMID 33961781]; TMEM17 (IntAct/BioGRID) [PMID 26638075]; TNFRSF10C (BioGRID) [PMID 33961781]; TP53 (BioGRID) [PMID 32807901]; TRIM25 (BioGRID) [PMID 29117863]; TSPAN15 (BioGRID) [PMID 33961781]; TSPAN31 (BioGRID) [PMID 33961781]; TTYH1 (BioGRID) [PMID 33961781]; VIPR1 (BioGRID) [PMID 33961781]; VIPR2 (IntAct/BioGRID) [PMID 28514442, 33961781]; VSIG1 (IntAct/BioGRID) [PMID 28514442, 33961781]; WDR44 (BioGRID) [PMID 33961781].